microRNA set: SUMO ligase complex (GO:0106068)
Species: Mus musculus
Database: miEAA, GO Annotations indirect mature

microRNAs (9):
mmu-miR-149-5p mmu-miR-292a-5p mmu-miR-5125 mmu-miR-17-5p mmu-miR-290a-5p mmu-miR-3470a mmu-miR-3084-3p mmu-miR-3110-5p mmu-miR-3087-3p
